NFIA (nuclear factor I A)
Homo sapiens, ChEA3 tissue library, innate immunity

Content: genes co-expressed with the factor in samples of this tissue

Co-expressed genes (300):
SOX11, ZIC1, GRIA3, DACH1, RFX4, DDAH1, MAGI1, SOX9, GRIA4, CHL1, PFN2, SLC35F1, CTNND2, FIBIN, POU3F2, KIF21A, GPM6B, RUNX1T1, FNBP1L, POU3F4, CDH2, DCX, KIAA1549L, NPAS3, PAK3,
VANGL2, MAP6, ADGRB3, MAPK10, NOVA1, CACNA2D1, MAP2, NFIB, CSRNP3, PPFIA2, ABI2, SERTAD4, SEMA6A, MN1, NEO1, FAT3, GNG2, ROBO2, IRX2, SCHIP1, WNT7A, DCLK2, TMEM178B, GPM6A, RAB3C,
RBFOX2, NREP, CASK, NMNAT2, DCLK1, RFX3, ARHGAP21, CACHD1, PAX3, GRIA1, TUBB2B, STOX2, TMEFF1, EBF2, WNT3, KIF3A, SCN3A, FZD3, TMEM47, CASD1, KIAA0408, SOX1, FAM171A1, LRRN1, RP3-403A15.5,
PGAP1, ANK2, CXXC4, RBFOX1, NRG3, WNK3, CXADR, ZIC3, ASXL3, SNAP91, ST8SIA1, ELAVL2, MYT1L, NADK2, ADGRL3, HMGN1, PTPRD, PPP1R9A, RCN2, THSD7A, LRATD1, TCAF1, NOL4, RCOR2, ROBO1,
ADCYAP1R1, DPYSL3, SOX4, CRISPLD1, NUDT11, DPP10, FLRT3, SNCAIP, AUTS2, NRXN1, ANKRD50, NBEA, LRRC7, JAM2, TRIM2, ZIC2, ST8SIA2, ZNF711, MEGF10, EBF3, PTN, ERBB4, MYEF2, ZNF536, DLG2,
NTM, AKAP6, B3GALNT1, CLVS2, FIGN, POU3F3, QKI, NUDT3, CTNNA2, TTC3, NAP1L3, CD24, PARD3B, MBOAT2, MAGI3, TENM3, LRRC4C, KIF5C, TMEM35A, MTURN, MYH10, CNTN1, CRB2, PPP1R3C, SRGAP3,
NHLH2, PNMA2, MAP9, USP22, GRIA2, PCDH10, ID4, CNTN4, ADGRL2, RP11-382A20.3, ADCY1, SCD5, PLCH1, HEY1, ARK2C, KIAA1549, SYT1, POU4F1, MORN4, NTRK2, UNC5D, RGMB, PDZRN3, NOS1AP, IL17RD,
KIF26B, GOLGA2P10, ABAT, NEUROG2, HTATSF1, PHF21B, FEZ1, NOVA2, DZIP1, NCAM2, TMEM132C, SORBS1, ZNF608, NEUROD6, NLGN4X, TSPAN5, CBX1, HSDL1, KIF5A, TUB, SCN3B, PHYHIPL, EN1, NR2F2, LRP2,
PTPRZ1, KLHDC8A, NLGN3, FSTL5, FGF11, MID1, PEG3, PCDHB10, RCN1, GPR161, AKT3, PCDHGB7, BNIP3, GRID2, NAP1L1, TOX3, DIRAS3, AFDN, CRMP1, RUFY3, SLAIN1, SGCB, ZIC4, SOBP, PDE9A,
SCAMP1, TMTC4, PCDHB2, PPP2R2B, KIF1B, MMP16, EFNB3, NAPB, TJP1, REEP1, NDFIP1, LRRN3, SIX2, SMARCA1, NDRG4, NCAN, BCL11B, SYT11, PAK5, LRCH2, ZNF532, TRAM1L1, EGLN1, TFAP2B, MEX3A,
WNK2, CNN3, ZFHX4, FRRS1L, FHOD3, GDPD2, SDK1, PGAP4, SLC17A6, EPB41L4B, ELAVL4, GLI3, PAM, PLPPR4, PKIA, EDNRB, SPTBN1, NSG2, RAB6B, GRIN2B, CADPS, SEPTIN3, FAM171B, MAP1B, NAP1L2,
RFTN2, NLGN1, ZIC5, PRR36, SYT13, SLC16A14, CASTOR3P, PLP1, SCN2A, LDB2, ARFGEF3, IGDCC4, ELMOD1, DCC, CPLX2, COL4A5, PTPN21, IGSF3, SLC4A4, GAREM1, CDO1, ATP1A2, TENM2, PIP4K2B, CPE
